Botryococcus braunii: curated Gene Ontology annotations
Source: UniProt-GOA
Evidence codes: EXP inferred from experiment; IDA direct assay

sterol biosynthetic process (biological process, GO:0016126)
- LOS (Lycopaoctaene synthase): involved in, IDA PMID:27050299
- LSS (Squalene synthase LSS): involved in, IDA PMID:27050299
- BSS (Squalene synthase BSS): involved in, IDA PMID:27050299

squalene synthase [NAD(P)H] activity (molecular function, GO:0051996)
- LOS: enables, IDA PMID:27050299
- LSS: enables, IDA PMID:27050299
- BSS: enables, IDA PMID:27050299; enables, EXP PMID:10620354
